Gene list: MP_ABNORMAL_NEURONAL_MIGRATION
Species: Mus musculus
Database: MSigDB 2026.2.Mm, Mammalian Phenotype Ontology
Description: any anomaly in the movement of immature neurons from germinal zones to specific positions where they will reside as they mature
Exact source: MP:0006009

Members (109):
Map3k12 Cend1 Pcdh19 Lhx5 Ywhaz Ncald Lmx1a Trp53bp2 Gli3 Dync1li1 Drd1 Tmem94 Ccser2 Pik3r4 Olig3 Dab1 Pak2 Drd2 Lmnb1 Bicd2 Cdkn2c Thoc2 Ntrk2 Apaf1 Camsap1
Dgcr8 Unc5d Fktn Skor2 Sema3f Plaa Lhx6 Marveld1 Sdccag8 Sun1 Astn1 Neurog2 Cdkn1b Strada Tuba1a Arhgef2 Celsr3 Ccdc88a Top2b Manf Lrp8 Fezf1 Pitx2 Pomgnt2 Cntnap2
Zbtb18 Sox1 Pip5k1c Erbb3 Plxnc1 Gnpat Psen1 Fkrp Nrp1 Fgf13 Mdga1 Egr2 Nrp2 Ass1 Kif14 Cckar Ccdc141 Nde1 Vegfa Auts2 Kif2a Flrt2 Plxnb2 Fgf2 Fbxo45
Adgrg1 Fbxo41 Trio Pafah1b1 Ywhae Efna5 Unc5c Cadps2 Mapk8ip3 Mboat7 Arx Plaur B4gat1 Itga6 Myh10 Lmnb2 Pak4 Pex7 Reln Crmp1 Olig2 Zfp503 Sema4c Apc2 Pomk
Wdr11 Wdfy3 Kat6b Plxna2 Arfgef2 Gfra3 Dync1h1 Sim1 Robo1
